Gene list: CFL2
Species: Homo sapiens
Database: Harmonizome dataset NURSA Protein-Protein Interactions
Description: cofilin 2 (muscle). This gene encodes an intracellular protein that is involved in the regulation of actin-filament dynamics. This protein is a major component of intranuclear and cytoplasmic actin rods. It can bind G- and F-actin in a 1:1 ratio of cofilin to actin, and it reversibly controls actin polymerization and depolymerization in a pH-dependent manner. Mutations in this gene cause nemaline myopathy type 7, a form of congenital myopathy. Alternative splicing results in multiple transcript variants. [provided by RefSeq, Jul 2009] (NCBI Entrez Gene Database, 1073)
Link: http://www.ncbi.nlm.nih.gov/gene/1073
Set type: interacting protein
Association: protein-protein associations by co-occurrence of proteins in complexes recovered using IP-MS
Measurement: protein complex by immuno-precipitation followed by mass spectrometry

Genes (1):
SOD1
